MP:0005656 decreased aggression
Mus musculus, Enrichr library MGI Mammalian Phenotype 2017

Set type: genes associated with a phenotype

Genes (16):
- Rorb (RAR-related orphan receptor beta)
- Mkks (McKusick-Kaufman syndrome)
- Bbs2 (Bardet-Biedl syndrome 2)
- Bbs4 (Bardet-Biedl syndrome 4)
- Esr1 (estrogen receptor 1 (alpha))
- Map6 (microtubule-associated protein 6)
- Lama2 (laminin, alpha 2)
- Tacr1 (tachykinin receptor 1)
- Avpr1b (arginine vasopressin receptor 1B)
- Cyp19a1 (cytochrome P450, family 19, subfamily a, polypeptide 1)
- Rgs2 (regulator of G-protein signaling 2)
- Ptgs2 (prostaglandin-endoperoxide synthase 2)
- Ndufs4 (NADH:ubiquinone oxidoreductase core subunit S4)
- Dst (dystonin)
- Egr1 (early growth response 1)
- Oxt (oxytocin)
